# resistance to chemicals: decreased (carbendazim)

Organism: Saccharomyces cerevisiae S288C
Source: Saccharomyces Genome Database phenotype annotations

Genes whose perturbation gives this phenotype (2):
- MIF2 (Mif2p): conditional, classical genetics, semi-permissive temperature (32°C), viability reduced relative to the wildtype control PMID:8408221
- TUB2 (beta-tubulin): null, heterozygous diploid PMID:23001566

Parent terms: is a resistance to chemicals: decreased
